Relations of Homo sapiens H3C10 in curated interaction databases, through Pathway Commons (part 2 of 2)

H3C10 interacts with NCBP1 (BioGRID) [PMID 36089195]; NCBP3 (BioGRID) [PMID 34079125, 36089195]; NCOR1 (BioGRID) [PMID 12840002]; NELFB (IntAct/BioGRID) [PMID 29568061, 36089195]; NEPNP (BioGRID) [PMID 26527279]; NFATC2IP (BioGRID) [PMID 36089195]; NFE2L2 (BioGRID) [PMID 31687081]; NFIA (IntAct/BioGRID) [PMID 29568061]; NFIC (IntAct/BioGRID) [PMID 29568061]; NFRKB (BioGRID) [PMID 36089195]; NHP2 (BioGRID) [PMID 36089195]; NIP7 (IntAct/BioGRID) [PMID 29568061]; NIPBL (BioGRID) [PMID 34079125, 36089195]; NKAPD1 (BioGRID) [PMID 36089195]; NKX2-1 (BioGRID) [PMID 36089195]; NMNAT1 (BioGRID) [PMID 36089195]; NOC2L (IntAct) [PMID 16322561]; NOC3L (IntAct/BioGRID) [PMID 29568061]; NOL4 (BioGRID) [PMID 36089195]; NOL6 (IntAct/BioGRID) [PMID 29568061]; NOL7 (BioGRID) [PMID 36089195]; NOP14 (BioGRID) [PMID 36089195]; NOP2 (IntAct/BioGRID) [PMID 29568061, 36089195]; NOP58 (BioGRID) [PMID 36089195]; NPAT (BioGRID) [PMID 36089195].
H3C10 interacts with NPM1 (IntAct/DIP/BioGRID) [PMID 16107701, 18259216, 20080577, 25349213, 26527279, 29568061 and 1 more]; NR1H4 (BioGRID) [PMID 15471871]; NR2C1 (BioGRID) [PMID 36089195]; NR2C2 (BioGRID) [PMID 30463901, 36089195]; NR3C1 (BioGRID) [PMID 27803151]; NSD1 (BioGRID) [PMID 25494638, 26912663, 34079125, 36089195]; NSD2 (IntAct/BioGRID) [PMID 19481544, 25281560, 25494638, 26912663, 34079125, 34271259 and 1 more]; NSD3 (BioGRID) [PMID 25494638, 26912663, 33361816, 34079125, 34271259, 36089195]; NSL1 (BioGRID) [PMID 36089195]; NSMCE1 (BioGRID) [PMID 36089195]; NSRP1 (IntAct/BioGRID) [PMID 26527279, 29568061]; NUDCD2 (IntAct/BioGRID) [PMID 29568061]; NUMA1 (IntAct/BioGRID) [PMID 29568061, 34079125, 36089195]; NUPR1 (BioGRID) [PMID 32780723]; NUSAP1 (IntAct/BioGRID) [PMID 25281560, 29568061, 34079125, 36089195]; NXF1 (BioGRID) [PMID 29395067]; ORC2 (IntAct/BioGRID) [PMID 29568061, 36089195]; ORC4 (BioGRID) [PMID 36089195]; ORC5 (BioGRID) [PMID 36089195]; OTUD4 (BioGRID) [PMID 26527279]; PABPC1 (BioGRID) [PMID 26527279]; PAF1 (BioGRID) [PMID 22451921]; PAK1 (BioGRID) [PMID 12151336]; PALB2 (BioGRID) [PMID 22193777, 32041954]; PARN (BioGRID) [PMID 29395067].
H3C10 interacts with PARP1 (IntAct/DIP/BioGRID) [PMID 20080577, 20504901, 24463511, 28190768, 29568061, 32937373 and 3 more]; PARP10 (BioGRID) [PMID 15674325]; PARP2 (IntAct/BioGRID) [PMID 25281560, 28190768, 28514442, 33961781]; PAX5 (BioGRID) [PMID 31941781]; PAXIP1 (BioGRID) [PMID 17925232]; PBRM1 (IntAct/BioGRID) [PMID 20368734, 25281560, 26527279, 29568061, 34079125, 36089195]; PCGF1 (IntAct/BioGRID) [PMID 25281560, 36089195]; PCGF6 (IntAct/BioGRID) [PMID 29568061, 36089195]; PCM1 (BioGRID) [PMID 26496610]; PCNA (BioGRID) [PMID 26527279, 33029857]; PCNP (BioGRID) [PMID 26527279]; PCYT1A (BioGRID) [PMID 36089195]; PDHA1 (IntAct/BioGRID) [PMID 29128334]; PDS5A (IntAct/BioGRID) [PMID 29568061, 36089195]; PDS5B (IntAct/BioGRID) [PMID 29568061, 36089195]; PELP1 (BioGRID) [PMID 15456770, 20442285, 20448663]; PES1 (IntAct/BioGRID) [PMID 29568061, 36089195]; PEX1 (IntAct) [PMID 32814053]; PFKFB2 (BioGRID) [PMID 26527279]; PFKFB3 (BioGRID) [PMID 26527279]; PHC1 (BioGRID) [PMID 36089195]; PHC3 (BioGRID) [PMID 36089195]; PHF1 (BioGRID) [PMID 21167174, 29846670]; PHF10 (BioGRID) [PMID 26527279]; PHF12 (BioGRID) [PMID 36089195].
H3C10 interacts with PHF14 (BioGRID) [PMID 36089195]; PHF19 (BioGRID) [PMID 23104054]; PHF2 (BioGRID) [PMID 36089195]; PHF20 (IntAct/BioGRID) [PMID 16415788, 22449972, 33097091]; PHF20L1 (IntAct) [PMID 16415788]; PHF3 (IntAct/BioGRID) [PMID 29568061, 36089195]; PHF5A (BioGRID) [PMID 26527279]; PHF8 (IntAct/BioGRID) [PMID 20208542, 20346720, 20421419, 20531378, 20548336, 20622853 and 2 more]; PHIP (IntAct/BioGRID) [PMID 25281560, 31911655, 34079125, 36089195]; PHKG2 (IntAct) [PMID 26496610]; PIAS1 (BioGRID) [PMID 34537242, 36089195]; PIAS2 (BioGRID) [PMID 36089195]; PIAS4 (BioGRID) [PMID 36089195]; PIGK (BioGRID) [PMID 36089195]; PIKFYVE (BioGRID) [PMID 26157143]; PIN4 (BioGRID) [PMID 36089195]; PINX1 (IntAct/BioGRID) [PMID 25281560, 29568061, 36089195]; PITX1 (BioGRID) [PMID 36089195]; PKM (IntAct) [PMID 24606918]; PMF1 (BioGRID) [PMID 36089195]; PMS1 (BioGRID) [PMID 36089195]; POGZ (IntAct/BioGRID) [PMID 29568061, 36089195]; POLA1 (IntAct/BioGRID) [PMID 29568061, 30104407]; POLD2 (IntAct/BioGRID) [PMID 29568061]; POLD3 (IntAct/BioGRID) [PMID 29568061].
H3C10 interacts with POLDIP2 (IntAct/BioGRID) [PMID 29568061]; POLR1E (BioGRID) [PMID 36089195]; POLR1G (IntAct/BioGRID) [PMID 29568061]; POP1 (IntAct/BioGRID) [PMID 29568061]; POU2F1 (BioGRID) [PMID 36089195]; PPIE (IntAct) [PMID 20541251]; PPIL1 (IntAct/BioGRID) [PMID 29568061]; PPIL2 (IntAct/BioGRID) [PMID 29568061]; PPM1B (BioGRID) [PMID 26527279]; PPM1D (BioGRID) [PMID 23828041]; PPM1G (IntAct/BioGRID) [PMID 29568061]; PPP1CA (BioGRID) [PMID 23828041]; PPP1CB (BioGRID) [PMID 23828041]; PQBP1 (IntAct/BioGRID) [PMID 29568061]; PRC1 (IntAct/BioGRID) [PMID 25281560]; PRDM15 (BioGRID) [PMID 36089195]; PRDM16 (BioGRID) [PMID 30462309]; PRDM2 (BioGRID) [PMID 15964548, 36089195]; PRDM6 (BioGRID) [PMID 16537907]; PRELID3A (BioGRID) [PMID 26527279]; PRIM1 (IntAct/BioGRID) [PMID 29568061]; PRKACB (BioGRID) [PMID 34244791]; PRKCA (BioGRID) [PMID 20228790]; PRKCB (IntAct/DIP/BioGRID) [PMID 20228790]; PRKDC (IntAct/DIP/BioGRID) [PMID 20080577, 20504901, 22404984, 24463511, 26527279, 29568061].
H3C10 interacts with PRKN (IntAct) [PMID 32814053]; PRMT1 (BioGRID) [PMID 22451921]; PRMT5 (BioGRID) [PMID 14559996, 15485929, 15670829, 22231400, 26527279, 35046516]; PRMT7 (BioGRID) [PMID 22231400]; PRPF3 (IntAct/BioGRID) [PMID 26527279, 29568061]; PRPF31 (BioGRID) [PMID 26527279, 36089195]; PRPF4 (BioGRID) [PMID 26527279]; PRRC2A (BioGRID) [PMID 26527279]; PSEN1 (IntAct) [PMID 32814053]; PSEN2 (IntAct) [PMID 32814053]; PSIP1 (IntAct/BioGRID) [PMID 9865721, 26912663, 29568061, 34079125]; PSMB3 (IntAct/BioGRID) [PMID 29568061]; PSMD4 (BioGRID) [PMID 26527279]; PTBP2 (BioGRID) [PMID 36089195]; PTCD3 (IntAct/BioGRID) [PMID 29568061]; PTPN6 (BioGRID) [PMID 35938192]; PUM3 (BioGRID) [PMID 36089195]; PUS7 (IntAct/BioGRID) [PMID 29568061]; PWP1 (IntAct/BioGRID) [PMID 29568061]; PWWP2A (BioGRID) [PMID 36089195]; PWWP3B (BioGRID) [PMID 26912663]; PXN (BioGRID) [PMID 34079125]; QSER1 (BioGRID) [PMID 36089195]; RAB11A (BioGRID) [PMID 37232246]; RAB14 (BioGRID) [PMID 36089195].
H3C10 interacts with RAB3B (BioGRID) [PMID 34079125]; RAC1 (BioGRID) [PMID 19961560, 36089195]; RACGAP1 (IntAct/BioGRID) [PMID 29568061, 34079125, 36089195]; RACK1 (BioGRID) [PMID 20410295]; RAD18 (IntAct/BioGRID) [PMID 24981860, 29568061, 36089195]; RAD21 (IntAct/BioGRID) [PMID 26527279, 29568061]; RAD23A (BioGRID) [PMID 36089195]; RAD23B (IntAct/BioGRID) [PMID 25281560, 36089195]; RAD50 (IntAct/BioGRID) [PMID 26527279, 29568061]; RAD51B (IntAct/HPRD) [PMID 14595808]; RAD54B (BioGRID) [PMID 36089195]; RADX (BioGRID) [PMID 36089195]; RAG1 (BioGRID) [PMID 21256161]; RAI1 (BioGRID) [PMID 36089195]; RALBP1 (IntAct/BioGRID) [PMID 31980649]; RALY (BioGRID) [PMID 24981860, 26527279]; RAN (IntAct/BioGRID) [PMID 21179020, 26527279]; RARA (BioGRID) [PMID 16107701, 18259216, 20080577, 25349213, 26527279, 29568061 and 1 more]; RB1 (BioGRID) [PMID 36089195]; RBBP4 (IntAct/DIP/BioGRID) [PMID 11850410, 14718166, 16622419, 16728976, 19410544, 19410545 and 9 more]; RBBP5 (IntAct/BioGRID) [PMID 29568061, 36089195]; RBBP7 (IntAct/DIP/BioGRID) [PMID 16622419, 19410544, 20080577, 25330109, 26527279, 29263092 and 2 more]; RBM10 (BioGRID) [PMID 26527279]; RBM17 (BioGRID) [PMID 26527279]; RBM25 (BioGRID) [PMID 26527279].
H3C10 interacts with RBM28 (IntAct/BioGRID) [PMID 29568061]; RBM34 (IntAct/BioGRID) [PMID 29568061, 34079125, 36089195]; RBMX2 (BioGRID) [PMID 36089195]; RBPJ (BioGRID) [PMID 36089195, 36129980]; RC3H1 (BioGRID) [PMID 30209976]; RCC1 (BioGRID) [PMID 20347844]; RCC2 (IntAct/BioGRID) [PMID 29568061]; RCHY1 (BioGRID) [PMID 34091597]; RCL1 (BioGRID) [PMID 26527279, 36089195]; RCOR1 (IntAct/BioGRID) [PMID 16079794, 17529991]; RECQL (IntAct/BioGRID) [PMID 25281560, 36089195]; RECQL5 (IntAct/BioGRID) [PMID 25281560, 36089195]; REEP5 (BioGRID) [PMID 34079125]; RET (IntAct/BioGRID) [PMID 26496610]; REXO4 (BioGRID) [PMID 34079125, 36089195]; RFC1 (IntAct/BioGRID) [PMID 25281560, 29568061, 34079125, 36089195]; RFC2 (IntAct/BioGRID) [PMID 29568061, 36089195]; RFC3 (IntAct/BioGRID) [PMID 29568061, 36089195]; RFC4 (IntAct/BioGRID) [PMID 29568061, 36089195]; RFC5 (IntAct/BioGRID) [PMID 29568061, 36089195]; RFX5 (IntAct/BioGRID) [PMID 25281560, 29568061, 36089195]; RFXANK (BioGRID) [PMID 36089195]; RFXAP (IntAct/BioGRID) [PMID 29568061]; RIF1 (IntAct/BioGRID) [PMID 29568061, 34079125, 36089195]; RING1 (BioGRID) [PMID 36089195].
H3C10 interacts with RIOK1 (BioGRID) [PMID 21081503]; RIOX2 (BioGRID) [PMID 31165872, 36089195]; RLF (IntAct/BioGRID) [PMID 25281560, 34079125, 36089195]; RNASEH2A (IntAct/BioGRID) [PMID 29568061]; RNASEH2B (IntAct/BioGRID) [PMID 29568061]; RNASEH2C (BioGRID) [PMID 36089195]; RNF11 (IntAct) [PMID 32814053]; RNF138 (BioGRID) [PMID 32451438]; RNF168 (BioGRID) [PMID 36089195]; RNF169 (IntAct/BioGRID) [PMID 25281560, 36089195]; RNF2 (IntAct/BioGRID) [PMID 29568061, 36089195]; RNF220 (BioGRID) [PMID 36089195]; RNF4 (BioGRID) [PMID 29180619]; RPA1 (BioGRID) [PMID 28107649, 34079125, 36089195]; RPA2 (BioGRID) [PMID 28107649, 34079125]; RPL10 (IntAct) [PMID 26496610]; RPL10A (IntAct/BioGRID) [PMID 29568061]; RPL13 (IntAct/BioGRID) [PMID 29568061]; RPL13A (IntAct/BioGRID) [PMID 29568061]; RPL14 (BioGRID) [PMID 26527279]; RPL17 (BioGRID) [PMID 26527279]; RPL19 (IntAct/BioGRID) [PMID 26527279, 29568061]; RPL24 (BioGRID) [PMID 26527279]; RPL26 (BioGRID) [PMID 26527279]; RPL27 (BioGRID) [PMID 26527279].
H3C10 interacts with RPL27A (BioGRID) [PMID 26527279]; RPL29 (IntAct/BioGRID) [PMID 26527279, 29568061]; RPL3 (IntAct/BioGRID) [PMID 29568061]; RPL31 (IntAct/BioGRID) [PMID 26527279, 29568061]; RPL32 (IntAct/BioGRID) [PMID 26527279, 29568061]; RPL35 (BioGRID) [PMID 26527279]; RPL36 (BioGRID) [PMID 26527279]; RPL36A (IntAct/BioGRID) [PMID 29568061]; RPL37A (BioGRID) [PMID 26527279]; RPL39 (IntAct/BioGRID) [PMID 26527279, 29568061]; RPL5 (IntAct/BioGRID) [PMID 29568061]; RPL6 (BioGRID) [PMID 30598506]; RPL7A (BioGRID) [PMID 26527279]; RPL8 (IntAct/BioGRID) [PMID 29568061]; RPN1 (BioGRID) [PMID 34079125]; RPN2 (BioGRID) [PMID 34079125]; RPP30 (IntAct) [PMID 29568061]; RPS10 (BioGRID) [PMID 26527279]; RPS12 (BioGRID) [PMID 26527279]; RPS14 (BioGRID) [PMID 26527279]; RPS17 (BioGRID) [PMID 26527279]; RPS18 (BioGRID) [PMID 26527279]; RPS20 (BioGRID) [PMID 26527279]; RPS21 (BioGRID) [PMID 26527279]; RPS26 (BioGRID) [PMID 26527279].
H3C10 interacts with RPS27A (BioGRID) [PMID 26527279, 33961781]; RPS28 (BioGRID) [PMID 26527279]; RPS6KA3 (IntAct/BioGRID) [PMID 10436156, 31980649]; RPS6KA5 (BioGRID) [PMID 15010469]; RPS7 (BioGRID) [PMID 26527279]; RPS9 (IntAct/BioGRID) [PMID 29568061]; RRBP1 (IntAct/BioGRID) [PMID 29568061]; RREB1 (BioGRID) [PMID 36089195]; RRP12 (IntAct/BioGRID) [PMID 29568061]; RRP15 (BioGRID) [PMID 36089195]; RRP1B (IntAct/BioGRID) [PMID 29568061, 36089195]; RSBN1 (IntAct/BioGRID) [PMID 29568061]; RSBN1L (IntAct/BioGRID) [PMID 29568061]; RSF1 (IntAct/BioGRID) [PMID 25281560, 28855339, 33961781, 34079125, 34786730, 36089195]; RSL1D1 (IntAct/BioGRID) [PMID 29568061]; RTF2 (IntAct/BioGRID) [PMID 29568061]; RUVBL1 (IntAct) [PMID 24463511, 29643506]; RUVBL2 (IntAct) [PMID 24463511, 29643506]; S100A6 (IntAct/BioGRID) [PMID 29568061]; SAMD1 (BioGRID) [PMID 36089195]; SARNP (IntAct/BioGRID) [PMID 29568061, 34079125]; SART1 (BioGRID) [PMID 26527279]; SATB1 (BioGRID) [PMID 36089195]; SBNO1 (BioGRID) [PMID 36089195]; SCAF11 (BioGRID) [PMID 36089195].
H3C10 interacts with SCMH1 (BioGRID) [PMID 36089195]; SCML2 (BioGRID) [PMID 36089195]; SDAD1 (IntAct/BioGRID) [PMID 29568061]; SENP6 (IntAct/BioGRID) [PMID 29568061]; SENP7 (BioGRID) [PMID 36089195]; SERBP1 (BioGRID) [PMID 26527279]; SET (IntAct/BioGRID) [PMID 15100215, 19358706, 29568061]; SETD1A (BioGRID) [PMID 19410543, 23453808, 23870121]; SETD1B (BioGRID) [PMID 17355966, 23870121]; SETD2 (BioGRID) [PMID 16118227, 27528607]; SETD7 (IntAct/BioGRID) [PMID 11779497, 12540855, 15525938, 16415881, 22403242]; SETDB1 (BioGRID/HPRD) [PMID 11252719, 11791185, 21243721, 32451438]; SETX (BioGRID) [PMID 36089195]; SF3A1 (BioGRID) [PMID 26527279]; SF3A2 (BioGRID) [PMID 26527279]; SF3A3 (BioGRID) [PMID 26527279]; SF3B1 (BioGRID) [PMID 26527279, 29764937]; SF3B2 (BioGRID) [PMID 26527279, 29764937]; SF3B3 (BioGRID) [PMID 26527279]; SF3B5 (BioGRID) [PMID 26527279]; SFMBT1 (BioGRID) [PMID 17599839]; SGF29 (IntAct) [PMID 21685874]; SGO1 (BioGRID) [PMID 36089195]; SGO2 (BioGRID) [PMID 36089195]; SH3GLB1 (IntAct) [PMID 32814053].
H3C10 interacts with SHCBP1 (IntAct/BioGRID) [PMID 29568061]; SHLD3 (IntAct) [PMID 29656893]; SHPRH (IntAct/BioGRID) [PMID 25281560, 28400511, 31434570, 34079125, 36089195]; SIN3A (IntAct/BioGRID) [PMID 29568061, 36089195]; SIN3B (BioGRID) [PMID 36089195]; SIRT1 (BioGRID) [PMID 19270680]; SIRT2 (BioGRID) [PMID 19270680, 19801601]; SIRT3 (BioGRID) [PMID 29136592]; SIRT6 (BioGRID) [PMID 34750509]; SIRT7 (BioGRID) [PMID 16618798]; SKIC8 (BioGRID) [PMID 22451921]; SLAIN2 (BioGRID) [PMID 26527279]; SLC16A11 (IntAct) [PMID 28666119]; SLC7A5 (BioGRID) [PMID 26944194]; SLFN11 (BioGRID) [PMID 33536335, 33863777]; SLX9 (BioGRID) [PMID 36089195]; SMARCA1 (IntAct/BioGRID) [PMID 16728976, 29568061, 34079125, 36089195]; SMARCA2 (BioGRID) [PMID 20011120]; SMARCA4 (BioGRID) [PMID 15616580, 20011120, 26527279, 34079125, 36089195]; SMARCA5 (IntAct/BioGRID) [PMID 11691835, 15616580, 23319141, 29568061, 34079125, 36089195]; SMARCAD1 (BioGRID) [PMID 36089195]; SMARCB1 (IntAct/BioGRID) [PMID 31759698, 36089195]; SMARCC1 (BioGRID) [PMID 26527279, 36089195]; SMARCC2 (IntAct/BioGRID) [PMID 26527279, 29568061, 34079125, 36089195]; SMARCD1 (BioGRID) [PMID 26527279].
H3C10 interacts with SMARCE1 (BioGRID) [PMID 26527279, 36089195]; SMC1A (IntAct/BioGRID) [PMID 26527279, 29568061, 36089195]; SMC3 (IntAct/BioGRID) [PMID 26527279, 29568061, 36089195]; SMC6 (IntAct/BioGRID) [PMID 25281560, 36089195]; SMCHD1 (IntAct/BioGRID) [PMID 25281560, 29568061, 34079125, 36089195]; SMU1 (IntAct/BioGRID) [PMID 29568061]; SNAI1 (IntAct/BioGRID) [PMID 20389281]; SNCA (IntAct/BioGRID) [PMID 32814053, 36634849]; SNRNP70 (BioGRID) [PMID 26527279, 29764937]; SNRPA (IntAct/BioGRID) [PMID 29568061]; SNRPA1 (BioGRID) [PMID 26527279]; SNRPC (BioGRID) [PMID 26527279]; SNRPD2 (BioGRID) [PMID 26527279]; SNRPD3 (BioGRID) [PMID 26527279]; SNRPG (IntAct/BioGRID) [PMID 29568061]; SNW1 (IntAct/BioGRID) [PMID 29568061]; SOX9 (BioGRID) [PMID 36089195]; SPAG7 (IntAct/BioGRID) [PMID 29568061]; SPATS2L (IntAct/BioGRID) [PMID 29568061]; SPDL1 (IntAct/BioGRID) [PMID 29568061]; SPEN (BioGRID) [PMID 34079125, 36089195]; SPHK2 (BioGRID) [PMID 19729656]; SPIN1 (BioGRID) [PMID 26527279]; SPINDOC (BioGRID) [PMID 26527279]; SPTAN1 (BioGRID) [PMID 26527279].
H3C10 interacts with SPTBN1 (BioGRID) [PMID 26527279]; SPTY2D1 (BioGRID) [PMID 33961781]; SQSTM1 (BioGRID) [PMID 34079125]; SRBD1 (IntAct/BioGRID) [PMID 25281560, 36089195]; SRCAP (IntAct/BioGRID) [PMID 24463511, 34079125, 36089195]; SRFBP1 (IntAct/BioGRID) [PMID 29568061]; SRP72 (IntAct/BioGRID) [PMID 29568061]; SRPK1 (BioGRID) [PMID 34079125]; SRRM1 (BioGRID) [PMID 36089195]; SRRM2 (BioGRID) [PMID 26527279]; SRSF7 (BioGRID) [PMID 26527279]; SSB (IntAct/BioGRID) [PMID 29568061]; SSBP1 (BioGRID) [PMID 26527279, 36089195]; SSR1 (BioGRID) [PMID 34079125]; SSRP1 (IntAct/BioGRID) [PMID 15616580, 24463511, 26527279, 28514442, 29568061, 33961781 and 1 more]; STAG1 (IntAct/BioGRID) [PMID 29568061, 36089195]; STAG2 (IntAct/BioGRID) [PMID 29568061, 36089195]; STAU1 (IntAct/BioGRID) [PMID 29568061]; STEEP1 (IntAct/BioGRID) [PMID 29568061, 36089195]; STK36 (BioGRID) [PMID 26527279]; STK38 (BioGRID) [PMID 26527279]; STK38L (BioGRID) [PMID 26527279]; SUMO3 (BioGRID) [PMID 36089195]; SUPT16H (IntAct/BioGRID) [PMID 24463511, 26527279, 28514442, 29568061, 33961781, 35320725 and 1 more]; SUPT20H (IntAct/BioGRID) [PMID 29568061].
H3C10 interacts with SUPT5H (BioGRID) [PMID 33961781]; SUPT6H (BioGRID) [PMID 26527279, 33961781]; SURF4 (BioGRID) [PMID 36089195]; SUV39H1 (IntAct/BioGRID/HPRD) [PMID 10949293, 11242053, 16409643, 16449642, 16858404, 33691908 and 1 more]; SUZ12 (IntAct/BioGRID) [PMID 24457600, 24981860, 34079125, 36089195]; SYNE3 (BioGRID) [PMID 34079125]; TADA2B (IntAct/BioGRID) [PMID 29568061]; TAF1 (IntAct/BioGRID) [PMID 14731392, 20393127, 29568061, 34056863, 36089195]; TAF15 (BioGRID) [PMID 8598932]; TAF1A (BioGRID) [PMID 15136563]; TAF1B (BioGRID) [PMID 15136563]; TAF2 (IntAct/BioGRID) [PMID 29568061]; TAF4 (IntAct/BioGRID) [PMID 26527279, 29568061]; TAF5 (IntAct/BioGRID) [PMID 29568061]; TAF6 (IntAct/BioGRID) [PMID 29568061]; TAF6L (IntAct/BioGRID) [PMID 29568061]; TAF9 (IntAct/BioGRID) [PMID 29568061]; TBL1XR1 (BioGRID) [PMID 36089195]; TBP (IntAct/BioGRID) [PMID 29568061]; TCF20 (BioGRID) [PMID 36089195]; TCOF1 (BioGRID) [PMID 26527279]; TDP2 (IntAct/BioGRID) [PMID 29568061]; TEAD1 (BioGRID) [PMID 36089195]; TECR (BioGRID) [PMID 36089195]; TFAP2A (BioGRID) [PMID 36089195].
H3C10 interacts with THAP7 (BioGRID) [PMID 15561719]; THBS1 (IntAct/BioGRID) [PMID 29568061]; THOC3 (BioGRID) [PMID 36089195]; THRAP3 (BioGRID) [PMID 26527279]; THYN1 (BioGRID) [PMID 36089195]; TIMELESS (BioGRID) [PMID 33961781, 36089195]; TLE3 (BioGRID) [PMID 28689657]; TLK1 (IntAct/BioGRID) [PMID 29568061]; TLK2 (BioGRID) [PMID 24981860]; TMA16 (BioGRID) [PMID 36089195]; TMA7 (IntAct/BioGRID) [PMID 29568061]; TMOD3 (BioGRID) [PMID 26527279]; TMPO (IntAct/BioGRID) [PMID 26527279, 29568061, 36089195]; TOMM70 (IntAct) [PMID 36217030]; TONSL (IntAct/BioGRID) [PMID 25281560, 26527279, 28514442, 29568061, 33961781]; TOP1 (IntAct/BioGRID) [PMID 20504901, 29568061, 34079125, 36089195]; TOP2A (BioGRID) [PMID 20504901, 34079125, 36089195]; TOP2B (BioGRID) [PMID 34079125, 36089195]; TOP3B (IntAct/BioGRID) [PMID 24981860]; TOPBP1 (BioGRID) [PMID 36089195]; TP53BP1 (IntAct/BioGRID) [PMID 16415788, 17190600]; TPM1 (IntAct/BioGRID) [PMID 29568061]; TPR (IntAct/BioGRID) [PMID 29568061]; TPX2 (IntAct/BioGRID) [PMID 29568061, 34079125, 36089195]; TRAF4 (BioGRID) [PMID 35895752].
H3C10 interacts with TRIM21 (BioGRID) [PMID 26527279]; TRIM24 (BioGRID) [PMID 21164480, 29021135, 29129908, 32677374, 34079125, 35332266 and 2 more]; TRIM28 (BioGRID) [PMID 20424263, 35969079]; TRIM29 (BioGRID) [PMID 26095369]; TRIM33 (BioGRID) [PMID 22196728, 36098557, 36430693]; TRIM36 (BioGRID) [PMID 34079125]; TRIM67 (BioGRID) [PMID 36215168]; TRIP12 (BioGRID) [PMID 34079125, 36089195]; TRIR (BioGRID) [PMID 36089195]; TRMT6 (BioGRID) [PMID 36089195]; TRMT61A (BioGRID) [PMID 36089195]; TRRAP (IntAct/BioGRID) [PMID 24463511, 29568061, 36089195]; TRUB1 (BioGRID) [PMID 36089195]; TSHZ3 (BioGRID) [PMID 36089195]; TSPYL5 (BioGRID) [PMID 35772497]; TSR1 (IntAct/BioGRID) [PMID 29568061, 36089195]; TSSK6 (BioGRID) [PMID 15870294]; TTR (IntAct) [PMID 32814053]; TUBA1B (BioGRID) [PMID 36089195]; U2SURP (BioGRID) [PMID 26527279]; UBB (IntAct) [PMID 21179020]; UBE2A (BioGRID) [PMID 24981860]; UBE2K (BioGRID) [PMID 32451438]; UBE2M (BioGRID) [PMID 28581483]; UBE2O (BioGRID) [PMID 36089195].
H3C10 interacts with UBN1 (IntAct/BioGRID) [PMID 24981860, 25281560, 29568061]; UBN2 (IntAct/BioGRID) [PMID 24981860, 25281560, 34079125]; UBR4 (IntAct/BioGRID) [PMID 29568061]; UBR7 (IntAct/BioGRID) [PMID 19410544, 25281560, 26527279, 28514442, 29568061, 30923315 and 4 more]; UBTF (BioGRID) [PMID 34079125, 36089195]; UHRF1 (IntAct/BioGRID/HPRD) [PMID 14993289, 17967883, 22064703, 22096602, 25281560, 29506131 and 12 more]; UHRF2 (BioGRID) [PMID 22064703, 28004105, 29506131, 34766381, 36089195]; UIMC1 (IntAct/BioGRID) [PMID 29568061, 36089195]; UNG (IntAct/BioGRID) [PMID 25281560, 36089195]; USP3 (IntAct/BioGRID) [PMID 25281560]; USP38 (BioGRID) [PMID 33240782]; USP39 (IntAct/BioGRID) [PMID 29568061, 36089195]; USP48 (IntAct/BioGRID) [PMID 25281560, 29568061, 33903120, 36089195]; USP7 (BioGRID) [PMID 32884836]; UTP3 (IntAct/BioGRID) [PMID 29568061]; UTP4 (BioGRID) [PMID 36089195]; VEZF1 (BioGRID) [PMID 36089195]; VIRMA (BioGRID) [PMID 29507755]; VPS72 (IntAct) [PMID 24463511]; VRK1 (IntAct/BioGRID) [PMID 25281560, 34079125, 36089195]; WAPL (IntAct/BioGRID) [PMID 29568061, 36089195]; WDR12 (BioGRID) [PMID 36089195]; WDR43 (BioGRID) [PMID 36089195]; WDR5 (IntAct/BioGRID) [PMID 15960974, 16600877, 16829959, 16829960, 16946699, 17041588 and 8 more]; WDR55 (IntAct/BioGRID) [PMID 29568061].
H3C10 interacts with WDR70 (BioGRID) [PMID 36089195]; WDR76 (IntAct/BioGRID) [PMID 25281560, 27248496, 31353912, 36089195]; WDR77 (BioGRID) [PMID 26527279]; WFS1 (IntAct) [PMID 32814053]; WIZ (IntAct/BioGRID) [PMID 29568061, 33961781, 34079125, 36089195]; WWC1 (BioGRID) [PMID 16684779]; XPC (IntAct/BioGRID) [PMID 25281560, 28514442, 33961781, 36089195]; XRCC1 (IntAct/BioGRID) [PMID 29568061, 33961781, 34079125]; XRCC5 (IntAct/DIP/BioGRID) [PMID 20080577, 20504901, 24463511, 26527279, 29568061, 34079125 and 1 more]; XRCC6 (IntAct/DIP/BioGRID) [PMID 20080577, 20504901, 21187428, 24463511, 25281560, 26527279 and 4 more]; YBX3 (BioGRID) [PMID 26527279]; YEATS4 (BioGRID) [PMID 29437725]; YPEL5 (BioGRID) [PMID 26527279]; YWHAB (BioGRID) [PMID 16246723, 25330109]; YWHAE (IntAct/BioGRID) [PMID 16246723, 19766566, 25330109]; YWHAG (BioGRID) [PMID 16246723, 25330109]; YWHAZ (IntAct/BioGRID) [PMID 16246723, 18418070, 19766566, 25330109]; YY1 (IntAct/BioGRID) [PMID 29568061, 36089195]; ZBTB10 (IntAct/BioGRID) [PMID 29568061, 36089195]; ZBTB24 (BioGRID) [PMID 32865561, 36089195]; ZBTB9 (BioGRID) [PMID 36089195]; ZC3H18 (BioGRID) [PMID 36089195]; ZC3H4 (IntAct/BioGRID) [PMID 29568061]; ZCCHC9 (BioGRID) [PMID 36089195]; ZDHHC17 (IntAct/BioGRID) [PMID 24705354].
H3C10 interacts with ZEB2 (BioGRID) [PMID 36089195]; ZFP1 (BioGRID) [PMID 36089195]; ZFP82 (BioGRID) [PMID 36089195]; ZFP91 (IntAct/BioGRID) [PMID 29568061, 36089195]; ZFR (IntAct/BioGRID) [PMID 29568061]; ZHX3 (BioGRID) [PMID 36089195]; ZKSCAN4 (IntAct/BioGRID) [PMID 29568061, 36089195]; ZKSCAN8 (IntAct/BioGRID) [PMID 29568061, 36089195]; ZMAT2 (IntAct/BioGRID) [PMID 25281560, 29568061, 34079125]; ZMYM2 (IntAct/BioGRID) [PMID 29568061, 36089195]; ZMYM3 (BioGRID) [PMID 36089195]; ZMYM4 (IntAct/BioGRID) [PMID 29568061, 36089195]; ZMYND11 (BioGRID) [PMID 26655721, 35705031]; ZMYND8 (BioGRID) [PMID 25593309, 26655721]; ZNF12 (BioGRID) [PMID 36089195]; ZNF131 (BioGRID) [PMID 36089195]; ZNF136 (BioGRID) [PMID 36089195]; ZNF146 (IntAct/BioGRID) [PMID 29568061, 36089195]; ZNF148 (BioGRID) [PMID 36089195]; ZNF174 (BioGRID) [PMID 36089195]; ZNF184 (BioGRID) [PMID 36089195]; ZNF226 (BioGRID) [PMID 36089195]; ZNF24 (BioGRID) [PMID 36089195]; ZNF257 (IntAct/BioGRID) [PMID 25281560]; ZNF280C (BioGRID) [PMID 34079125, 36089195].
H3C10 interacts with ZNF280D (BioGRID) [PMID 34079125, 36089195]; ZNF281 (IntAct/BioGRID) [PMID 29568061, 36089195]; ZNF292 (IntAct/BioGRID) [PMID 29568061, 36089195]; ZNF362 (BioGRID) [PMID 36089195]; ZNF384 (BioGRID) [PMID 36089195]; ZNF462 (BioGRID) [PMID 36089195]; ZNF512 (IntAct/BioGRID) [PMID 25281560, 29568061, 34079125, 36089195]; ZNF512B (IntAct/BioGRID) [PMID 25281560, 29568061, 34079125, 36089195]; ZNF521 (BioGRID) [PMID 31941781]; ZNF638 (IntAct/BioGRID) [PMID 29568061]; ZNF644 (IntAct/BioGRID) [PMID 29568061, 33961781, 34079125, 36089195]; ZNF680 (BioGRID) [PMID 36089195]; ZNF691 (IntAct/BioGRID) [PMID 29568061]; ZNF711 (IntAct/BioGRID) [PMID 25281560]; ZNF780A (IntAct/BioGRID) [PMID 29568061, 36089195]; ZNF8 (BioGRID) [PMID 36089195]; ZNF813 (BioGRID) [PMID 36089195]; ZNF830 (IntAct/BioGRID) [PMID 29568061]; ZNF845 (BioGRID) [PMID 36089195]; ZRANB1 (BioGRID) [PMID 35944360]; ZRANB2 (IntAct/BioGRID) [PMID 29568061]; ZSCAN18 (BioGRID) [PMID 36089195]; ZSCAN21 (IntAct/BioGRID) [PMID 29568061, 36089195]; ZSCAN26 (BioGRID) [PMID 36089195].
H3C10 is affected by double-stranded DNA (IntAct) [PMID 14681455, 21812398, 24311584].
H3C10 is in a complex with ACTB (CORUM) [PMID 17620012]; ASF1A (CORUM) [PMID 14718166, 15664198, 22407294]; ASF1B (CORUM) [PMID 14718166, 15664198]; BANF1 (CORUM) [PMID 17620012]; BANF2 (CORUM) [PMID 17620012]; C1QBP (CORUM) [PMID 17620012]; CDAN1 (CORUM) [PMID 22407294]; CHAF1A (CORUM) [PMID 14718166, 15664198]; CHAF1B (CORUM) [PMID 14718166, 15664198]; CHD4 (CORUM) [PMID 17620012]; CHEK2 (CORUM) [PMID 15664198]; CREBBP (CORUM) [PMID 15607978]; DNTT (CORUM) [PMID 12786946]; DNTTIP2 (CORUM) [PMID 12786946]; DPY30 (CORUM) [PMID 17620012]; EMD (CORUM) [PMID 17620012]; H1-1 (CORUM) [PMID 17620012]; H2AC20 (CORUM) [PMID 12786946]; H2AC4 (IntAct) [PMID 14681455, 21812398]; H2AC8 (IntAct) [PMID 14681455, 21812398]; H2AZ1 (IntAct) [PMID 14681455, 24311584]; H2AZ2 (IntAct) [PMID 14681455, 24311584]; H2BC11 (IntAct) [PMID 14681455, 21812398, 24311584]; H2BC21 (CORUM) [PMID 12786946]; H4C1 (IntAct/CORUM) [PMID 12786946, 14681455, 14718166, 15607978, 21812398, 22407294 and 2 more].
H3C10 is in a complex with H4C11 (IntAct/CORUM) [PMID 12786946, 14681455, 14718166, 15607978, 21812398, 22407294 and 2 more]; H4C12 (IntAct/CORUM) [PMID 12786946, 14681455, 14718166, 15607978, 21812398, 22407294 and 2 more]; H4C13 (IntAct/CORUM) [PMID 12786946, 14681455, 14718166, 15607978, 21812398, 22407294 and 2 more]; H4C14 (IntAct/CORUM) [PMID 12786946, 14681455, 14718166, 15607978, 21812398, 22407294 and 2 more]; H4C15 (IntAct/CORUM) [PMID 12786946, 14681455, 14718166, 15607978, 21812398, 22407294 and 2 more]; H4C16 (IntAct/CORUM) [PMID 12786946, 14681455, 14718166, 15607978, 21812398, 22407294 and 2 more]; H4C2 (IntAct/CORUM) [PMID 12786946, 14681455, 14718166, 15607978, 21812398, 22407294 and 2 more]; H4C3 (IntAct/CORUM) [PMID 12786946, 14681455, 14718166, 15607978, 21812398, 22407294 and 2 more]; H4C4 (IntAct/CORUM) [PMID 12786946, 14681455, 14718166, 15607978, 21812398, 22407294 and 2 more]; H4C5 (IntAct/CORUM) [PMID 12786946, 14681455, 14718166, 15607978, 21812398, 22407294 and 2 more]; H4C6 (IntAct/CORUM) [PMID 12786946, 14681455, 14718166, 15607978, 21812398, 22407294 and 2 more]; H4C8 (IntAct/CORUM) [PMID 12786946, 14681455, 14718166, 15607978, 21812398, 22407294 and 2 more]; H4C9 (IntAct/CORUM) [PMID 12786946, 14681455, 14718166, 15607978, 21812398, 22407294 and 2 more]; HAT1 (CORUM) [PMID 14718166]; HDAC1 (CORUM) [PMID 17620012]; HDAC3 (CORUM) [PMID 17620012]; HES1 (CORUM) [PMID 15607978]; HIRA (CORUM) [PMID 15664198]; HNRNPU (CORUM) [PMID 17620012]; IPO4 (CORUM) [PMID 14718166, 22407294]; KAT2B (CORUM) [PMID 15607978]; LMNA (CORUM) [PMID 17620012]; LMNB1 (CORUM) [PMID 17620012]; LMO7 (CORUM) [PMID 17620012]; MCM2 (CORUM) [PMID 17620012, 26186914].
H3C10 is in a complex with MCM4 (CORUM) [PMID 17620012]; MCM6 (CORUM) [PMID 17620012]; MED4 (CORUM) [PMID 17620012]; NASP (CORUM) [PMID 14718166, 15664198]; NMI (CORUM) [PMID 17620012]; NONO (CORUM) [PMID 15607978]; PARP1 (CORUM) [PMID 15607978]; POLR2A (CORUM) [PMID 15607978]; RB1 (CORUM) [PMID 17620012]; RBBP4 (CORUM) [PMID 14718166]; RBL1 (CORUM) [PMID 17620012]; RBL2 (CORUM) [PMID 17620012]; RCOR1 (CORUM) [PMID 17620012]; SAP130 (CORUM) [PMID 17620012]; SAP18 (CORUM) [PMID 17620012]; SMARCB1 (CORUM) [PMID 17620012]; SMARCC1 (CORUM) [PMID 17620012]; SMARCC2 (CORUM) [PMID 17620012]; SPTAN1 (CORUM) [PMID 17620012]; SRC (CORUM) [PMID 15607978]; SRSF1 (CORUM) [PMID 26186914]; ST13 (CORUM) [PMID 15664198]; TBL1XR1 (CORUM) [PMID 17620012]; TBL1Y (CORUM) [PMID 17620012]; TLE1 (CORUM) [PMID 9334241].
H3C10 is in a complex with TRIM28 (CORUM) [PMID 17620012].